Organism: Homo sapiens
Source: miEAA, GO Annotations indirect mature

microRNAs (438):
hsa-let-7a-5p, hsa-let-7b-5p, hsa-let-7c-5p, hsa-let-7d-5p, hsa-let-7f-5p, hsa-miR-100-5p, hsa-miR-106a-5p, hsa-miR-10a-5p, hsa-miR-10b-5p, hsa-miR-1200, hsa-miR-1224-3p, hsa-miR-1226-3p, hsa-miR-1227-3p, hsa-miR-1228-3p, hsa-miR-1229-3p, hsa-miR-1236-3p, hsa-miR-1237-3p, hsa-miR-124-3p, hsa-miR-1245b-3p, hsa-miR-1248, hsa-miR-1249-5p, hsa-miR-1250-3p, hsa-miR-1252-3p, hsa-miR-1253, hsa-miR-1255a,
hsa-miR-1255b-5p, hsa-miR-1273h-5p, hsa-miR-128-3p, hsa-miR-1281, hsa-miR-1285-3p, hsa-miR-1288-5p, hsa-miR-1297, hsa-miR-1303, hsa-miR-1304-5p, hsa-miR-1324, hsa-miR-136-3p, hsa-miR-142-5p, hsa-miR-145-5p, hsa-miR-149-3p, hsa-miR-153-5p, hsa-miR-16-5p, hsa-miR-1827, hsa-miR-186-5p, hsa-miR-1909-5p, hsa-miR-1910-3p, hsa-miR-192-5p, hsa-miR-193b-3p, hsa-miR-193b-5p, hsa-miR-194-5p, hsa-miR-197-3p,
hsa-miR-1976, hsa-miR-19a-3p, hsa-miR-19b-3p, hsa-miR-202-3p, hsa-miR-204-5p, hsa-miR-211-5p, hsa-miR-214-5p, hsa-miR-215-5p, hsa-miR-216a-3p, hsa-miR-216a-5p, hsa-miR-216b-5p, hsa-miR-218-5p, hsa-miR-221-3p, hsa-miR-221-5p, hsa-miR-222-3p, hsa-miR-223-5p, hsa-miR-23b-3p, hsa-miR-24-3p, hsa-miR-2467-3p, hsa-miR-2681-3p, hsa-miR-2681-5p, hsa-miR-2682-3p, hsa-miR-26a-5p, hsa-miR-26b-5p, hsa-miR-29b-2-5p,
hsa-miR-29c-3p, hsa-miR-30a-5p, hsa-miR-30b-3p, hsa-miR-30c-1-3p, hsa-miR-30c-2-3p, hsa-miR-30c-5p, hsa-miR-31-5p, hsa-miR-3116, hsa-miR-3121-3p, hsa-miR-3122, hsa-miR-3130-5p, hsa-miR-3133, hsa-miR-3157-5p, hsa-miR-3160-3p, hsa-miR-3163, hsa-miR-3171, hsa-miR-3179, hsa-miR-3183, hsa-miR-3184-3p, hsa-miR-3185, hsa-miR-3187-3p, hsa-miR-3187-5p, hsa-miR-3190-5p, hsa-miR-3192-3p, hsa-miR-3202,
hsa-miR-320a-3p, hsa-miR-323a-3p, hsa-miR-323b-3p, hsa-miR-329-3p, hsa-miR-331-3p, hsa-miR-339-5p, hsa-miR-340-5p, hsa-miR-34a-3p, hsa-miR-34a-5p, hsa-miR-361-3p, hsa-miR-3617-5p, hsa-miR-362-3p, hsa-miR-3622a-3p, hsa-miR-3622a-5p, hsa-miR-3622b-3p, hsa-miR-3622b-5p, hsa-miR-3646, hsa-miR-3667-3p, hsa-miR-3680-3p, hsa-miR-3681-3p, hsa-miR-3689a-3p, hsa-miR-3689b-3p, hsa-miR-3689c, hsa-miR-3689d, hsa-miR-3692-5p,
hsa-miR-3714, hsa-miR-371a-5p, hsa-miR-371b-3p, hsa-miR-371b-5p, hsa-miR-372-5p, hsa-miR-373-5p, hsa-miR-377-5p, hsa-miR-378a-3p, hsa-miR-379-3p, hsa-miR-383-5p, hsa-miR-3908, hsa-miR-3913-5p, hsa-miR-3926, hsa-miR-3938, hsa-miR-3941, hsa-miR-3942-3p, hsa-miR-3973, hsa-miR-411-3p, hsa-miR-411-5p, hsa-miR-423-5p, hsa-miR-4252, hsa-miR-4263, hsa-miR-4279, hsa-miR-4282, hsa-miR-4284,
hsa-miR-4286, hsa-miR-4287, hsa-miR-4290, hsa-miR-4299, hsa-miR-4318, hsa-miR-4324, hsa-miR-4327, hsa-miR-4328, hsa-miR-4330, hsa-miR-4421, hsa-miR-4423-3p, hsa-miR-4433a-3p, hsa-miR-4433b-5p, hsa-miR-4435, hsa-miR-4456, hsa-miR-4464, hsa-miR-4465, hsa-miR-4470, hsa-miR-4474-5p, hsa-miR-4476, hsa-miR-4477b, hsa-miR-4482-5p, hsa-miR-4487, hsa-miR-4490, hsa-miR-4502,
hsa-miR-4505, hsa-miR-450a-1-3p, hsa-miR-450b-5p, hsa-miR-4510, hsa-miR-452-3p, hsa-miR-4521, hsa-miR-4525, hsa-miR-4534, hsa-miR-4537, hsa-miR-455-3p, hsa-miR-4643, hsa-miR-4649-3p, hsa-miR-466, hsa-miR-4683, hsa-miR-4684-5p, hsa-miR-4685-3p, hsa-miR-4691-3p, hsa-miR-4691-5p, hsa-miR-4693-5p, hsa-miR-4716-3p, hsa-miR-4716-5p, hsa-miR-4722-3p, hsa-miR-4722-5p, hsa-miR-4723-3p, hsa-miR-4728-5p,
hsa-miR-4731-5p, hsa-miR-4733-3p, hsa-miR-4748, hsa-miR-4753-3p, hsa-miR-4753-5p, hsa-miR-4755-3p, hsa-miR-4755-5p, hsa-miR-4762-3p, hsa-miR-4768-3p, hsa-miR-4768-5p, hsa-miR-4772-5p, hsa-miR-4774-5p, hsa-miR-4778-3p, hsa-miR-4780, hsa-miR-4781-3p, hsa-miR-4786-5p, hsa-miR-4789-3p, hsa-miR-4793-3p, hsa-miR-4793-5p, hsa-miR-4794, hsa-miR-4804-3p, hsa-miR-483-5p, hsa-miR-493-5p, hsa-miR-496, hsa-miR-498-5p,
hsa-miR-5006-3p, hsa-miR-5008-5p, hsa-miR-500a-3p, hsa-miR-5010-5p, hsa-miR-502-5p, hsa-miR-505-3p, hsa-miR-505-5p, hsa-miR-506-3p, hsa-miR-507, hsa-miR-508-5p, hsa-miR-5088-3p, hsa-miR-5089-5p, hsa-miR-5100, hsa-miR-511-3p, hsa-miR-513c-5p, hsa-miR-514b-5p, hsa-miR-5189-3p, hsa-miR-5189-5p, hsa-miR-5193, hsa-miR-5197-5p, hsa-miR-526b-5p, hsa-miR-541-3p, hsa-miR-544b, hsa-miR-548a-3p, hsa-miR-548a-5p,
hsa-miR-548ab, hsa-miR-548ac, hsa-miR-548ad-5p, hsa-miR-548ae-3p, hsa-miR-548ae-5p, hsa-miR-548ah-3p, hsa-miR-548aj-3p, hsa-miR-548ak, hsa-miR-548am-3p, hsa-miR-548am-5p, hsa-miR-548ao-5p, hsa-miR-548ap-5p, hsa-miR-548aq-3p, hsa-miR-548aq-5p, hsa-miR-548ar-3p, hsa-miR-548ar-5p, hsa-miR-548as-3p, hsa-miR-548as-5p, hsa-miR-548at-5p, hsa-miR-548au-5p, hsa-miR-548ax, hsa-miR-548ay-5p, hsa-miR-548az-3p, hsa-miR-548b-5p, hsa-miR-548bb-3p,
hsa-miR-548bb-5p, hsa-miR-548c-3p, hsa-miR-548c-5p, hsa-miR-548d-3p, hsa-miR-548d-5p, hsa-miR-548e-3p, hsa-miR-548f-3p, hsa-miR-548h-3p, hsa-miR-548h-5p, hsa-miR-548i, hsa-miR-548j-3p, hsa-miR-548j-5p, hsa-miR-548o-5p, hsa-miR-548q, hsa-miR-548s, hsa-miR-548w, hsa-miR-548x-3p, hsa-miR-548y, hsa-miR-548z, hsa-miR-550b-2-5p, hsa-miR-557, hsa-miR-5571-5p, hsa-miR-558, hsa-miR-5582-3p, hsa-miR-5582-5p,
hsa-miR-5588-3p, hsa-miR-5589-5p, hsa-miR-559, hsa-miR-5590-3p, hsa-miR-561-3p, hsa-miR-5693, hsa-miR-5694, hsa-miR-5697, hsa-miR-5699-3p, hsa-miR-5787, hsa-miR-580-3p, hsa-miR-580-5p, hsa-miR-583, hsa-miR-588, hsa-miR-590-3p, hsa-miR-593-3p, hsa-miR-603, hsa-miR-605-3p, hsa-miR-606, hsa-miR-6086, hsa-miR-6089, hsa-miR-612, hsa-miR-6124, hsa-miR-6125, hsa-miR-6127,
hsa-miR-6129, hsa-miR-6130, hsa-miR-6133, hsa-miR-6134, hsa-miR-615-3p, hsa-miR-616-5p, hsa-miR-619-5p, hsa-miR-623, hsa-miR-627-3p, hsa-miR-633, hsa-miR-641, hsa-miR-6499-3p, hsa-miR-6502-3p, hsa-miR-6504-3p, hsa-miR-6506-5p, hsa-miR-6507-3p, hsa-miR-6511a-3p, hsa-miR-6511a-5p, hsa-miR-6511b-3p, hsa-miR-6512-3p, hsa-miR-6513-5p, hsa-miR-6514-3p, hsa-miR-6515-3p, hsa-miR-6516-3p, hsa-miR-6516-5p,
hsa-miR-652-5p, hsa-miR-654-5p, hsa-miR-660-3p, hsa-miR-664a-5p, hsa-miR-665, hsa-miR-670-3p, hsa-miR-6720-5p, hsa-miR-6721-5p, hsa-miR-6727-3p, hsa-miR-6732-3p, hsa-miR-6744-5p, hsa-miR-6747-3p, hsa-miR-6749-3p, hsa-miR-6752-3p, hsa-miR-6765-5p, hsa-miR-6769b-3p, hsa-miR-6770-5p, hsa-miR-6779-5p, hsa-miR-6780a-5p, hsa-miR-6780b-3p, hsa-miR-6781-3p, hsa-miR-6784-3p, hsa-miR-6785-5p, hsa-miR-6787-3p, hsa-miR-6788-5p,
hsa-miR-6791-3p, hsa-miR-6792-3p, hsa-miR-6794-5p, hsa-miR-6795-3p, hsa-miR-6797-5p, hsa-miR-6808-5p, hsa-miR-6809-3p, hsa-miR-6811-3p, hsa-miR-6812-3p, hsa-miR-6818-3p, hsa-miR-6829-3p, hsa-miR-6832-3p, hsa-miR-6832-5p, hsa-miR-6833-3p, hsa-miR-6840-3p, hsa-miR-6847-3p, hsa-miR-6849-3p, hsa-miR-6851-5p, hsa-miR-6860, hsa-miR-6862-3p, hsa-miR-6865-3p, hsa-miR-6868-3p, hsa-miR-6873-5p, hsa-miR-6876-5p, hsa-miR-6880-5p,
hsa-miR-6883-5p, hsa-miR-6887-3p, hsa-miR-6888-5p, hsa-miR-6890-3p, hsa-miR-6893-5p, hsa-miR-6895-3p, hsa-miR-7-5p, hsa-miR-7111-3p, hsa-miR-7112-5p, hsa-miR-7113-3p, hsa-miR-7160-3p, hsa-miR-7160-5p, hsa-miR-7162-3p, hsa-miR-766-3p, hsa-miR-766-5p, hsa-miR-767-5p, hsa-miR-7703, hsa-miR-7847-3p, hsa-miR-7856-5p, hsa-miR-7977, hsa-miR-7978, hsa-miR-802, hsa-miR-8060, hsa-miR-8064, hsa-miR-8069,
hsa-miR-8073, hsa-miR-8082, hsa-miR-8086, hsa-miR-8485, hsa-miR-877-3p, hsa-miR-887-5p, hsa-miR-892a, hsa-miR-92a-3p, hsa-miR-940, hsa-miR-942-3p, hsa-miR-95-5p, hsa-miR-96-3p, hsa-miR-98-5p

microRNA set: snoRNA binding (GO:0030515)
